Organism: Caenorhabditis elegans
Source: Gene Ontology annotations
Aspect: biological process
Evidence codes: IGI genetic interaction; IMP mutant phenotype

Genes annotated directly (10):
- ric-7 (CRAL-TRIO domain-containing protein;DUF1336 domain-containing protein;uncharacterized protein): involved in, IGI with egl-21 PMID:22275875; IMP PMID:22275875
- syx-3 (Putative syntaxin-3): involved in, IGI with aex-1 PMID:19028454; IMP PMID:19028454
- aex-5 (Endoprotease aex-5): involved in, IMP PMID:18852466
- aex-1 (C2 domain-containing protein aex-1): involved in, IMP PMID:18852466; IGI with syx-3 PMID:19028454; IMP PMID:19028454
- aex-6 (small monomeric GTPase): involved in, IMP PMID:18852466
- aex-3 (MAP kinase-activating death domain protein): involved in, IMP PMID:18852466
- egl-21 (Carboxypeptidase E): involved in, IGI with ric-7 PMID:22275875; IMP PMID:22275875
- aex-4 (t-SNARE protein aex-4): involved in, IMP PMID:18852466
- aex-2 (G-protein coupled receptor aex-2): involved in, IMP PMID:18852466; IMP PMID:23583549
- nlp-40 (Peptide P4): involved in, IMP PMID:23583549

Further genes annotated to more specific terms (1):
- dsc-1 (Homeobox protein dsc-1)

GO term: positive regulation of defecation
Any process that activates or increases the frequency, rate or extent of defecation.
Identifier: GO:2000294
Parent terms: is a positive regulation of secretion; is a positive regulation of digestive system process; is a regulation of defecation
Regulates: positively regulates defecation
Child terms with annotated genes: positive regulation of defecation rhythm (2)
